Zellweger Syndrome
Homo sapiens, Harmonizome dataset DisGeNET Gene-Disease Associations

A peroxisomal disease that is characterized by the reduction or absence of functional peroxisomes in the cells of an individual that has_material_basis_in autosomal recessive inheritance of a mutation in the peroxisome biogenesis factor (PEX) genes. (Human Disease Ontology, DOID_905)

Link: https://www.disgenet.org/browser/0/1/0/C0043459
Set type: disease
Association: gene-disease associations curated from genetic association studies
Measurement: genetic association by data aggregation from genome-wide association and other genetic association studies

Genes (36):
ABCD1 ABCD2 ABCD3 ABITRAM ACOX2 AGPS BCAP31 CAT CHRM3 CYP3A4 DBI ETFA GNPAT GPD1 HSD17B4 HSD17B7 LPA PAF1 PAFAH1B1 PEX1 PEX10 PEX11A PEX11B PEX12 PEX13
PEX14 PEX16 PEX19 PEX2 PEX26 PEX3 PEX5 PEX6 PEX7 PHEX TSPO
